# ZNF260 (zinc finger protein 260)

Organism: Homo sapiens
Source: ChEA3 tissue library, muscle
Content: genes co-expressed with the factor in samples of this tissue

Co-expressed genes (300):
SMARCAD1, ZNF286A, ZNF28, ZNF845, BBX, AQR, ZNF616, SMAD5, ZNF254, SMARCA5, TASOR, CREB1, CEP290, CCDC88A, MOB1A, APPBP2, ZNF12, CAND1, KIF2A, ZSCAN12, TRIM59, CTDSPL2, N4BP2, CAPRIN1, ZNF184,
CMTR2, REST, RBBP9, RO60, ZNF329, TPR, MIB1, KIAA1586, BCLAF1, DNAJB14, EXOC5, MIS18BP1, UBXN7, CDK6, SS18, SRBD1, TTC3, LDAH, SMC6, RP11-382A20.3, CEP78, LRRC58, ELMOD2, PJA2, NAP1L1,
SF3B1, ZNF486, CSNK1G3, PLEKHA8, ETAA1, TLCD5, SPIN1, DCAF17, AKAP10, ZNF93, CEP295, NSD3, SOCS4, SUDS3, PPP4R2, ATF2, GDI2, ZNF627, PRPF40A, ZNF624, PTBP3, MATR3, SIKE1, ROCK1, ARID4B,
ZMYM1, CEP162, TAF2, XRN2, ZNF84, TOPORS, BBS10, ZNF43, CEP57, G2E3, NRAS, PANK3, APAF1, SENP1, FNDC3A, TCF12, ZBTB41, LCA5, PHF14, TOP2B, CCDC14, RAB2B, PKN2, MAN1A2, SRPK2,
ZNF280C, KLHL9, SP3, PDS5A, ZNF468, DHX15, ZC3HAV1L, GNB4, PARPBP, ZDHHC20, MEX3C, TRIM33, ATP11B, PDE10A, ADAM10, POLI, PAFAH1B2, FER, ZNF813, RSF1, GOLGB1, SUCO, SLC39A10, ZNF737, GOPC,
PIBF1, TAF1B, ASCC3, XRCC5, ZNF614, PABPC5, CFAP97, ZMYM2, FUBP1, TCAF1, RLIM, CHML, ZNF354C, AGPS, NPHP3, TP53BP1, CILK1, RPGRIP1L, NFXL1, ETNK1, ZNF107, KIF20B, ZNF841, GMPS, WRN,
RBMS1, VIRMA, AP3B1, KDM5A, GCC2, HS2ST1, MANEA, PBRM1, KIF3A, GNAI3, FANCF, ITCH, POT1, ZNF92, TBCEL, ZMYM4, ZKSCAN1, TMEM67, ACAP2, ASB7, DPY19L4, ZIK1, NUDT21, CEP170, RAB11FIP2,
SET, ZFR, RAB22A, ZZZ3, SACM1L, AFF4, CNN3, TMEM263, PTAR1, RBM12, COPB1, ZFYVE16, ZNF708, BRWD3, TNPO1, AZIN1, SLC35A5, CERS6, KNL1, PHTF1, ZNF730, PHF6, ZNF112, TEX10, REEP3,
PMS1, CPSF3, PIK3C2A, SLC30A6, SCRN1, KIAA0753, THOC2, SPICE1, TM9SF3, ZNF561, C18orf54, XPO1, PRR14L, ATF6, SKIL, ZNF525, CCNT2, ZC2HC1A, MPHOSPH9, TRIQK, SMARCE1, MTX3, ZNF699, CTNNB1, NUFIP2,
RC3H2, PHACTR2, ATP7A, DCTN5, PDZD8, SUZ12, ADNP2, SRGAP2C, RIMOC1, LEMD3, VPS4B, ZNF85, SUPT20H, PDGFC, PSD3, TBL1XR1, MAGI3, LHFPL2, LRRCC1, TDP1, KIDINS220, ARB2A, KATNAL1, TENT4B, SNX14,
WWC2, QSER1, CEP120, VPS41, ZNF816, MYO6, TRUB1, SLC39A9, MSH6, CAPZA1, CLTC, GSTCD, KDM5B, EML4, PRKCI, CDK19, KRAS, TRIM44, FRS2, STAM2, CEP57L1, TMEM135, RAP1GDS1, LIN54, EXTL2,
ZBTB1, KLHL42, GPATCH11, COPB2, DDX50, MAPK1IP1L, BAZ1B, TMEM41B, VPS35, CNTLN, ATM, ZNF180, AEBP2, SLC36A4, NCBP1, COG6, SLC71A1, MAP4K5, TMEM167A, BCAT1, TMOD3, TRMT5, AP3M1, CCNC, MINDY2
